Relations of Homo sapiens B4GALT3 in curated interaction databases, through Pathway Commons

B4GALT3 interacts with ADAM21 (BioGRID) [PMID 33961781]; ANP32A (BioGRID) [PMID 26344197]; ARL15 (IntAct/BioGRID/HPRD) [PMID 16169070]; ASPHD2 (IntAct/BioGRID) [PMID 26186194, 28514442, 33961781]; ATP5F1A (BioGRID) [PMID 33961781]; ATP5F1B (IntAct/BioGRID) [PMID 26186194, 28514442, 33961781]; ATP5IF1 (BioGRID) [PMID 33961781]; ATP5MC1 (IntAct/BioGRID) [PMID 26186194, 28514442, 33961781]; ATP5MG (BioGRID) [PMID 33961781]; ATP5PB (IntAct/BioGRID) [PMID 26186194, 28514442, 33961781]; ATP5PD (BioGRID) [PMID 33961781]; ATP6V0A2 (IntAct/BioGRID) [PMID 28514442, 33961781]; B4GAT1 (BioGRID) [PMID 33961781]; BRICD5 (BioGRID) [PMID 33961781]; BTNL2 (BioGRID) [PMID 33961781]; C1orf54 (BioGRID) [PMID 33961781]; CALR3 (BioGRID) [PMID 34079125]; CANX (IntAct/BioGRID) [PMID 29568061, 33961781]; CBLN4 (BioGRID) [PMID 33961781]; CCL3 (BioGRID) [PMID 33961781]; CEACAM8 (BioGRID) [PMID 33961781]; CGRRF1 (IntAct/BioGRID) [PMID 28514442, 33961781]; CLEC12B (BioGRID) [PMID 33961781]; COA7 (BioGRID) [PMID 33961781]; CRP (IntAct/BioGRID) [PMID 28514442, 33961781].
B4GALT3 interacts with CST8 (BioGRID) [PMID 33961781]; DNAJB9 (BioGRID) [PMID 33961781]; DNASE1L1 (BioGRID) [PMID 33961781]; ERLEC1 (BioGRID) [PMID 33961781]; F2RL1 (BioGRID) [PMID 33961781]; FAM8A1 (BioGRID) [PMID 26186194, 33961781]; FBXO2 (BioGRID) [PMID 33961781]; FBXO6 (BioGRID) [PMID 22268729]; GALNT6 (IntAct/BioGRID) [PMID 28514442, 33961781]; GHITM (BioGRID) [PMID 26186194, 33961781]; GOLGA5 (IntAct/BioGRID) [PMID 26186194, 28514442, 33961781]; GPR89A (BioGRID) [PMID 26186194, 28514442]; GPR89B (IntAct/BioGRID) [PMID 26186194, 28514442]; HLA-DPA1 (IntAct/BioGRID) [PMID 26186194, 28514442, 33961781]; HSPD1 (BioGRID) [PMID 33961781]; IL13RA2 (IntAct/BioGRID) [PMID 28514442, 33961781]; ITM2C (BioGRID) [PMID 33961781]; KDSR (BioGRID) [PMID 33961781]; KLK2 (BioGRID) [PMID 33961781]; KLRD1 (BioGRID) [PMID 33961781]; LMF1 (BioGRID) [PMID 26186194, 33961781]; LPAR1 (BioGRID) [PMID 26186194]; MFNG (BioGRID) [PMID 33961781]; MT-ATP8 (BioGRID) [PMID 33961781]; NRSN1 (BioGRID) [PMID 33961781].
B4GALT3 interacts with NTSR1 (BioGRID) [PMID 33961781]; OS9 (BioGRID) [PMID 33961781]; PDGFRA (BioGRID) [PMID 33961781]; PDIA4 (BioGRID) [PMID 34079125]; POMGNT1 (BioGRID) [PMID 26186194, 33961781]; POMK (IntAct/BioGRID) [PMID 26186194, 28514442, 33961781]; PON2 (BioGRID) [PMID 26186194]; PRG3 (BioGRID) [PMID 33961781]; PTCH1 (BioGRID) [PMID 26186194, 33961781]; REEP4 (IntAct/BioGRID) [PMID 26186194, 28514442]; RSPH1 (IntAct) [PMID 35914814]; SAT1 (IntAct/BioGRID/HPRD) [PMID 16169070]; SCGB2A2 (BioGRID) [PMID 33961781]; SEL1L (BioGRID) [PMID 33961781]; SFTPC (BioGRID) [PMID 33961781]; SLC19A2 (IntAct/BioGRID) [PMID 28514442]; SURF2 (IntAct/HPRD) [PMID 16169070]; SYVN1 (BioGRID) [PMID 33961781]; TGOLN2 (BioGRID) [PMID 35696571]; TMEM106A (BioGRID) [PMID 33961781]; TMEM120A (IntAct/BioGRID) [PMID 26186194, 28514442, 33961781]; TMEM205 (BioGRID) [PMID 26186194]; TMEM59 (BioGRID) [PMID 33961781]; TMPRSS11B (BioGRID) [PMID 33961781]; TRIM25 (BioGRID) [PMID 29117863].
B4GALT3 interacts with TUBB8 (BioGRID) [PMID 33961781]; UBE2J1 (BioGRID) [PMID 33961781]; UBE4A (IntAct/BioGRID) [PMID 26186194, 28514442, 33961781]; XYLT2 (IntAct/BioGRID) [PMID 26186194, 28514442, 33961781]; YIF1B (BioGRID) [PMID 33961781]; ZDHHC17 (BioGRID) [PMID 26186194].